# hsa00760 Nicotinate and nicotinamide metabolism

Organism: Homo sapiens
Source: miEAA, miRWalk Pathways mature

microRNAs (32):
- hsa-let-7c-3p
- hsa-miR-1-3p
- hsa-miR-106b-5p
- hsa-miR-122-5p
- hsa-miR-1226-3p
- hsa-miR-124-3p
- hsa-miR-125a-5p
- hsa-miR-125b-5p
- hsa-miR-1296-5p
- hsa-miR-133a-3p
- hsa-miR-155-5p
- hsa-miR-16-5p
- hsa-miR-181a-5p
- hsa-miR-186-5p
- hsa-miR-192-5p
- hsa-miR-193b-3p
- hsa-miR-196a-5p
- hsa-miR-21-5p
- hsa-miR-215-5p
- hsa-miR-26b-5p
- hsa-miR-29b-3p
- hsa-miR-30a-5p
- hsa-miR-320a-3p
- hsa-miR-335-5p
- hsa-miR-34a-5p
- hsa-miR-375-3p
- hsa-miR-423-3p
- hsa-miR-425-5p
- hsa-miR-615-3p
- hsa-miR-9-5p
- hsa-miR-92a-3p
- hsa-miR-98-5p
